Disease: megacystis-microcolon-intestinal hypoperistalsis syndrome
Species: Saccharomyces cerevisiae S288C
Database: Alliance of Genome Resources disease annotations
Description: A syndrome that is characterized by marked dilatation of the bladder and microcolon and decreased intestinal peristalsis.
Identifier: DOID:0060610
Synonyms: Berdon syndrome; idiopathic intestinal pseudoobstruction; infantile visceral myopathy; megacystis-microcolon-intestinal hypoperistalsis syndrome, MMIH; megaduodenum and/or megacystis; MMIH
Parent terms: is a intestinal pseudo-obstruction; is a syndrome; is a Familial Visceral Myopathy; is a Multiple Abnormalities
Evidence codes: IEA electronic annotation

Associated genes (3):
- ACT1 (actin): implicated via orthology, IEA based on ACTG2 (Hsa), Actg2 (Mmu)
- MLC2 (Mlc2p): implicated via orthology, IEA based on MYL9 (Hsa)
- MYO1 (myosin 1): implicated via orthology, IEA based on MYH11 (Hsa)
